Organism: Mus musculus
Source: miEAA, GO Annotations indirect mature

microRNAs (6):
- mmu-miR-26a-5p
- mmu-miR-541-5p
- mmu-miR-425-5p
- mmu-miR-24-3p
- mmu-miR-712-5p
- mmu-miR-9-5p

microRNA set: response to glycoside (GO:1903416)
